Organism: Homo sapiens
Source: ChEA3, Enrichr query co-occurrence library
Content: the 300 genes that most often appear with the factor in gene lists submitted for enrichment analysis

Co-occurring genes (296):
OTX2 SLC6A2 EN1 ESRRG PAX6 PAX3 CACNA1A EBF3 CHD6 LPAR1 TBX15 LMX1B FOXA1 EBF2 MSX1 CDH19 PAX7 MSX2 GLI2 PROX1 ZIC1 OSER1 NR2F2 ANK1 GATA3
GBX2 PTP4A3 TINAGL1 LHX9 PXDN HHAT PBX1 INSM1 FOXA2 PITX2 NCKAP5 SLIT2 BMP7 ISL1 CACNA1E NR4A2 PRDM16 BARHL2 ZBTB16 NCOA3 RXRG KIF26B MECOM DPP6 SLIT1
ONECUT2 DDR2 SULF1 CADPS2 LHX8 MEIS1 NTRK2 RBFOX1 SOX17 DCC DMRTA2 LHX2 TRPM2 DLEC1 EBF1 GFRA1 PRRX1 MAFB POU3F2 LHX5 NR5A2 NEUROD1 IRX1 PCDH8 POU3F3
SERPINB8 ATF3 ZIC4 DLK1 PTPRN2 LHFPL3 SFRP2 LEF1 CBLN1 EMX2 IGFBP5 TBX5 SOX9 LGALS12 CELSR1 TMEM132C SATB2 IGF2 TFAP2B RUNX1T1 OTX1 GRIK3 RELN NR2E1 PLPPR3
ALX4 NRN1 PLXNA2 NTF3 EFNA5 SOX5 AJAP1 SOX6 ZFHX3 SOX11 BDNF ZFHX4 UNC5D FMO4 NTN1 LYPD1 PLD5 SALL3 TENM4 IGSF21 EN2 TAC1 LHX1 KCNMA1 POU4F1
NFASC MEIS2 MRTFA TAL1 UNCX SHOX2 LOXL2 ELAVL2 ASIC2 FOS NELL2 KCNK2 SALL1 SDK1 ERBB4 NMNAT2 ROBO1 RGS18 CADPS TFAP2A DAB1 LRP1B EPHA4 FGFR2 FOXG1
ST18 HOOK1 TBX3 EGR1 EYA2 CTNNA2 EPHB1 OPCML FLRT2 IRX2 FEV FEZF1 NRG1 RFX4 ASTN1 PTPRT NPTX2 C1QTNF1 GATA4 NRXN1 LRP2 ASCL1 EOMES SIM1 CXCR4
SEMA6D PAX5 COL1A1 SV2C CDH4 FOXP2 SORCS3 DPP10 NPPC PDGFRA ONECUT1 FOXB1 RSPO2 FMN2 LRRN2 KLF4 SP8 TGFB2 RET POU4F2 IRX3 SGK1 CELF4 OSR2 FZD9
KRT18 NAV1 TMEFF2 SFRP1 CASZ1 SOX1 SDK2 NR2F1 WNT5A BRINP3 CADM1 DPYSL2 COL2A1 SMOC2 HLX TSHZ2 NLGN1 LIN28A POU3F1 TWIST1 SHANK2 ALDH1A2 BMP2 FSTL4 OLIG2
CLIC6 PDE10A GATA2 CXCL12 DACH1 ADRA2A KCNH1 CXCL10 RGMA NELL1 PITX1 WT1 DLX1 CNTNAP2 CSMD1 CDH13 IRX5 KIRREL3 FEZF2 GLIS3 GREM2 CAMTA1 FOXQ1 TCF7L2 PTPN14
PAPPA GALNTL6 TBX18 GRIN2A ECEL1 COL5A1 LHX6 NFIA CDH11 NTM IGFBP3 NPRL3 SYT2 RGS7 CUX2 SPON1 ESR1 AURKB SPOCK1 FOXC1 WNT7B AFF3 NEFM CDH6 PPP2R2B
RNF152 LAMC2 TENM2 NEFL XKR4 SLC30A10 NFIB EGFR EYA1 SOX2 PHOX2B MAF EYA4 NRXN3 BCL11B ADCY2 EGR3 DNER LHX4 TMEM132D RORA

Transcription factor: LMX1A (LIM homeobox transcription factor 1 alpha)
